PRELP
Homo sapiens, miEAA, miRTarBase mature

microRNAs (39):
hsa-miR-4447 hsa-miR-5698 hsa-miR-185-5p hsa-miR-4723-5p hsa-miR-6825-5p hsa-miR-765 hsa-miR-4791 hsa-miR-625-5p hsa-miR-6770-5p hsa-miR-3150b-3p hsa-miR-6870-5p hsa-miR-4472 hsa-miR-1275 hsa-miR-3119 hsa-miR-6805-5p hsa-miR-6756-5p hsa-miR-1272 hsa-miR-92a-2-5p hsa-miR-4306 hsa-miR-4784 hsa-miR-7106-5p hsa-miR-3154 hsa-miR-6848-5p hsa-miR-4644 hsa-miR-488-3p
hsa-miR-3179 hsa-miR-657 hsa-miR-7109-5p hsa-miR-1322 hsa-miR-4665-5p hsa-miR-6766-5p hsa-miR-5010-5p hsa-miR-4525 hsa-miR-6846-5p hsa-miR-370-5p hsa-miR-3201 hsa-miR-3665 hsa-miR-7111-5p hsa-miR-513a-5p
